Disease: Isolated complete colobomatous microphthalmia
Species: Homo sapiens
Database: Orphanet rare diseases and associated genes
Description: A rare ophthalmic disease and a severe form of microphthalmia (small eye phenotype) characterized by a small eye with a short axial length, severe hyperopia, an elevated lens/eye ratio, and a high incidence of angle-closure glaucoma.
Identifier: ORPHA:35612
Parent terms: is a Congenital malformation of the eye with glaucoma as a major feature; is a Isolated colobomatous microphthalmia; is a Syndromic disorder with strabismus; is a Isolated microphthalmia-anophthalmia-coloboma

Associated genes (10):
- ALDH1A3 (aldehyde dehydrogenase 1 family member A3): disease-causing germline mutation(s), PMID:23312594
- BEST1 (bestrophin 1): disease-causing germline mutation(s), PMID:19375515
- CRB1 (crumbs cell polarity complex component 1): disease-causing germline mutation(s), PMID:19375515
- MFRP (membrane frizzled-related protein): disease-causing germline mutation(s), PMID:15976030
- OTX2 (orthodenticle homeobox 2): disease-causing germline mutation(s), PMID:24033328
- PRSS56 (serine protease 56): disease-causing germline mutation(s), PMID:21850159
- RAX (retina and anterior neural fold homeobox): disease-causing germline mutation(s), PMID:24033328
- SIX6 (SIX homeobox 6): candidate gene tested, (not yet assessed)
- SOX2 (SRY-box transcription factor 2): disease-causing germline mutation(s), PMID:24033328
- TMEM98 (transmembrane protein 98): disease-causing germline mutation(s), PMID:24852644
